GO term: regulation of calcium ion import across plasma membrane
Species: Mus musculus
Database: Gene Ontology annotations
Description: Any process that modulates the frequency, rate or extent of calcium ion import across plasma membrane.
Identifier: GO:1905664
Parent terms: is a regulation of calcium ion import; is a regulation of calcium ion transmembrane transport
Regulates: regulates calcium ion import across plasma membrane
Child terms with annotated genes: positive regulation of calcium ion import across plasma membrane (13); negative regulation of calcium ion import across plasma membrane (6)
Aspect: biological process
Evidence codes: IEA electronic annotation; IGI genetic interaction; ISO sequence orthology

Genes annotated directly (3):
- Kcnn4 (potassium intermediate/small conductance calcium-activated channel, subfamily N, member 4): involved in, IEA; ISO
- Prnp (prion protein): involved in, IGI with Fyn (occurs in cerebral cortex neuron; part of response to amyloid-beta) PMID:22820466
- Fyn (Fyn proto-oncogene, Src family tyrosine kinase): involved in, IGI with Prnp (occurs in cerebral cortex neuron; part of response to amyloid-beta) PMID:22820466

Further genes annotated to more specific terms (14):
Grm6 Adrb2 Ppp3ca Ppp3r1 Ppp3cc P2rx1 Agtr1a Akap5 Ppp3r2 Ppp3cb Ms4a1 P2rx5 Cav1 Adrb1
